decreased thymus weight
Mus musculus (genes given as human orthologs), Harmonizome dataset MPO Gene-Phenotype Associations

reduction in the average weight of the primary lymphoid organ that is required for maturation of T cells (Mammalian Phenotype Ontology, MP_0004956)

Link: http://www.informatics.jax.org/searches/Phat.cgi?id=MP:0004956
Set type: phenotype
Association: gene-phenotype associations from phenotyping studies of knockout mice
Measurement: association by various assays depending on phenotype

Genes (27):
AFF1, ATR, BAD, BAG3, BRAF, COL10A1, CXCR2, CYP11B2, CYP1A1, DAD1, DCLRE1C, EEF1A2, ESR1, HR, IL7, KAT6A, LIG4, MDM2, PFDN1, PHC1, PPP3CB, RASSF2, RORC, TNFSF11, TTC7A,
WHRN, WWOX
